magnesium ion transmembrane transporter activity
Macaca mulatta, Gene Ontology annotations

Enables the transfer of magnesium (Mg) ions from one side of a membrane to the other.

Identifier: GO:0015095
Parent terms: is a metal ion transmembrane transporter activity
Child terms with annotated genes: P-type magnesium transporter activity (1); magnesium:sodium antiporter activity (2)
Aspect: molecular function
Evidence codes: IBA biological aspect of ancestor; IEA electronic annotation

Genes annotated directly (3):
- CNNM4 (cyclin and CBS domain divalent metal cation transport mediator 4): enables, IBA; IEA
- MRS2 (magnesium transporter MRS2): enables, IBA; IEA
- CNNM2 (cyclin and CBS domain divalent metal cation transport mediator 2): enables, IEA; IBA

Genes annotated directly: enables, IEA (16):
SLC41A2, NIPAL1, NIPAL2, NIPA2, MAGT1, TUSC3, MMGT1, TRPM6, ZDHHC13, NIPAL3, SLC41A1, SLC41A3, TRPM7, SLC11A1, NIPAL4, NIPA1

Further genes annotated to more specific terms (1):
- TMEM94 (transmembrane protein 94)
